Organism: Homo sapiens
Source: ChEA3 tissue library, retina
Content: genes co-expressed with the factor in samples of this tissue

Co-expressed genes (300):
FCAR, NPAP1, FOXL2NB, SACK1F, CTD-2311M21.2, LILRB4, REDIC1, KCNV1, CASP10, IYD, SIDT1, SMIM31, ALOX12P2, HLA-L, NPB, SIGLEC8, LINC00680, MYOM3, TLR10, TMEM154, WHAMMP3, SFTPB, CCDC125, CCDC30, SLC22A2,
IQCF3, MAS1, INO80C, TESPA1, GADL1, GYG2P1, PNLIPRP1, C13orf42, ZKSCAN3, AKR1B15, AC008072.1, ACSM2A, RP11-536C10.3, PATE4, KCNMB1, FGD2, CFAP107, RDH16, OR4A14P, GABRP, ATXN3, UTS2B, HHLA1, CSF2RA, HRG,
MTCO1P46, KLRD1, SPN, CCDC169, RP11-1217F2.17, GRAMD4P3, SLC18A1, SLFN12L, CYB5R5, HTN1, ASTN2, SPTLC3, SDR42E1, RP11-749H20.3, SLC52A1, TMEM182, CHP2, MUC12, FBXO15, C12orf76, MTND4LP30, RP11-566K19.12, EFCAB12, MTND5P13, SCIN,
MYORG, TBC1D8B, FCRL5, RP11-455G16.1, FBXO24, CHST6, MTRFR, PRDM7, VNN1, TNFRSF9, LIMS3, CD300E, TMEM212, MTND6P19, HNRNPA1P54, RPL39L, ADGRF1, GOLGA2P11, ZNF556, CLN8, TMEM45A, DNAH3, CYP4A11, APOL4, RP13-726E6.2,
MORC4, F2RL3, ZNF670-ZNF695, SCGB3A2, RP11-169L17.3, AC008132.13, KLKP1, WTIP, SULT1B1, PLCXD3, LINC02898, POTEB, AQP7, MIPOL1, GAPT, CYP46A1, FRK, ANKRD36BP2, RP11-93M12.1, INSL4, SPATA6L, SFT2D2, RP11-526A4.1, WHAMMP2, MYLK3,
XAF1, CYP2B6, MAB21L3, ASB18, GSTO2, LDHAL6CP, C8orf34, RP5-1063M23.3, RP11-72K17.2, OR7E94P, HELB, NXNL2, MUC17, BLOC1S6, AMD1P4, RP11-307A17.2, DIPK2B, ADAMTS4, LILRA1, ABHD12B, RP11-9J18.1, IDO2, TCAF2, HTN3, HYKK,
TTC34, HYAL4, EFCAB5, OLA1P3, ZNF773, HTR3B, CYB5R4, DHRS2, CFAP92, ARHGAP15, CCDC122, SLC2A5, CA5A, EFCAB3, AL138479.3, CCDC83, PCSK5, NAALADL2, CYP3A5, FAM47E, FCGR2B, ATP9B, MTO1, ABO, CFAP54,
TPTE2P2, USHBP1, PTPRC, WDPCP, CYSLTR1, AC073065.3, MUC3A, ANKRD20A19P, HOXB13, ORC4, MTND5P32, FSIP2, TMEM236, CNR2, C5AR2, ANKRD26P1, C4BPB, FAM228B, SEC14L6, EPPIN, ALG11, NADSYN1, KYNU, OR2A9P, SLC19A4P,
AP002962.1, GAB3, KCNE4, CTB-159G17.3, MS4A2, C4orf36, SLC35E3, SLC27A5, GBP4, SLC22A11, ZNF19, PATE2, HHLA2, AC004980.9, HTRA4, KATNAL2, PPIAL4G, PRND, MORN3, ZSCAN5A, RP1-274L7.4, AC007875.2, NME7, FCRL3, ADAM32,
ITGAX, ZC3H11D, PCDHA4, ANXA13, KPNA5, LCLAT1, CPN2, CMSS1, IGFL2, SCIMP, ELOC, RP11-226E21.4, AL023806.1, SH2D6, SKINT1L, TG, TPTEP1, FBXL2, ANKRD13C-DT, APELA, ABCA9, HLA-DQA1, SNX20, SRD5A1, CTC-281F24.3,
SPINK9, NECTIN4-AS1, SPP2, SSX2, ACADSB, CDC20B, CYP4F8, BORCS8, CCDC144A, PTGR1, PPP5D1P, REL, ARMC3, GYPA, KLHL33, ZNF774, CACNB4, IGFL4, TMC2, L2HGDH, ATP5F1AP10, FIRRM, TEX9, POTEC, KIR3DX1,
FAM241A, RP11-153M7.3, ZNF571, SLC25A45, CYP4F11, CFAP69, SHC4, EPS15P1, RP11-402K9.1, C2orf81, MTND5P9, DELEC1, TACR2, IGSF6, AGBL4, CAPS2, MTND5P6, AC008565.1, RP11-159F24.2, ADGRD2, LRRC74B, ADGRG4, INKA2, ERVW-1, CYP2C9

Transcription factor: TCF23 (transcription factor 23)
